Organism: Homo sapiens
Source: Rat Genome Database disease ontology annotations
Evidence codes: IAGP association of genotype and phenotype

Genes annotated directly (1):
- SLC25A4 (solute carrier family 25 member 4): IAGP from ClinVar; IAGP from OMIM; IAGP from ClinVar PMID:23401503; 1 more

Disease: mitochondrial DNA depletion syndrome 12b
A mitochondrial DNA depletion syndrome that is characterized by childhood onset of slowly progressive hypertrophic cardiomyopathy and generalized skeletal myopathy resulting in exercise intolerance, muscle weakness, and atrophy, and has material basis in autosomal recessive inheritance of homozygous or compound heterozygous mutation in the the solute carrier family 25 member 4 on chromosome 4q35.
Identifier: DOID:0080335
Synonyms: autosomal recessive mitochondrial DNA depletion syndrome-12B; mitochondrial DNA depletion syndrome 12B (cardiomyopathic type) AR; mitochondrial DNA depletion syndrome 12B (cardiomyopathic type), autosomal recessive; MTDPS12B
Parent terms: is a cardiomyopathy; is a autosomal recessive disease; is a mitochondrial DNA depletion syndrome; is a mitochondrial myopathy
